# meiotic DNA integrity checkpoint signaling

Organism: Gallus gallus
Source: Gene Ontology annotations
Aspect: biological process
Evidence codes: IBA biological aspect of ancestor

A signal transduction process that controls cell cycle progression in response to changes in DNA structure by monitoring the integrity of the DNA during meiosis. The DNA integrity checkpoint begins with detection of DNA damage, defects in DNA structure or DNA replication, and ends with signal transduction.

Genes annotated directly (1):
- HUS1 (HUS1 checkpoint clamp component): involved in, IBA

Identifier: GO:0044778
Synonyms: meiotic DNA integrity checkpoint
Parent terms: is a DNA integrity checkpoint signaling; is a meiotic cell cycle checkpoint signaling
